Organism: Macaca mulatta
Source: Gene Ontology annotations
Aspect: biological process
Evidence codes: IBA biological aspect of ancestor; IEA electronic annotation

Genes annotated directly (4):
- TEX15 (testis expressed 15, meiosis and synapsis associated): involved in, IBA; IEA
- SHLD2 (shieldin complex subunit 2): involved in, IBA
- RTEL1 (regulator of telomere elongation helicase 1): involved in, IEA; IBA
- ZNF365 (zinc finger protein 365): involved in, IBA; IEA

Genes annotated directly: involved in, IEA (10):
- SPIDR (scaffold protein involved in DNA repair)
- RPA2 (replication protein A2)
- RAD51 (RAD51 recombinase)
- RAD51AP1 (RAD51 associated protein 1)
- SIRT6 (sirtuin 6)
- USP51 (ubiquitin specific peptidase 51)
- SETD2 (SET domain containing 2, histone lysine methyltransferase)
- PPP4C (protein phosphatase 4 catalytic subunit)
- LOC114678803
- TERF2IP (TERF2 interacting protein)

Further genes annotated to more specific terms (61):
- ABL1 (ABL proto-oncogene 1, non-receptor tyrosine kinase)
- ACTB (actin beta)
- ACTL6A (actin like 6A)
- ACTR2 (actin related protein 2)
- ARID2 (AT-rich interaction domain 2)
- ATM (ATM serine/threonine kinase)
- BRD8 (bromodomain containing 8)
- C1QBP (complement C1q binding protein)
- CGAS (cyclic GMP-AMP synthase)
- CREBBP (CREB binding protein)
- DMAP1 (DNA methyltransferase 1 associated protein 1)
- EP400 (E1A binding protein p400)
- EPC1 (enhancer of polycomb homolog 1)
- EPC2 (enhancer of polycomb homolog 2)
- ERCC6 (ERCC excision repair 6, chromatin remodeling factor)
- FANCB (FA complementation group B)
- FBH1 (F-box DNA helicase 1)
- FIGNL1 (fidgetin like 1)
- FIRRM (FIGNL1 interacting regulator of recombination and mitosis)
- HDGFL2 (HDGF like 2)
- HELB (DNA helicase B)
- HELQ (helicase, POLQ like)
- ING3 (inhibitor of growth family member 3)
- KAT5 (lysine acetyltransferase 5)
- KHDC3L (KH domain containing 3 like, subcortical maternal complex member)
- KLHL15 (kelch like family member 15)
- KMT5A (lysine methyltransferase 5A)
- MAD2L2 (mitotic arrest deficient 2 like 2)
- MAGEF1 (MAGE family member F1)
- MBTD1 (mbt domain containing 1)
- MEAF6 (MYST/Esa1 associated factor 6)
- MORF4L1 (mortality factor 4 like 1)
- MORF4L2 (mortality factor 4 like 2)
- MRGBP (MRG domain binding protein)
- MRNIP (MRN complex interacting protein)
- PARP1 (poly(ADP-ribose) polymerase 1)
- PARPBP (PARP1 binding protein)
- PELI1 (pellino E3 ubiquitin protein ligase 1)
- PIAS4 (protein inhibitor of activated STAT 4)
- PLK1 (polo like kinase 1)
- POLQ (DNA polymerase theta)
- PRMT1 (protein arginine methyltransferase 1)
- RADX (RPA1 related single stranded DNA binding protein, X-linked)
- RIF1 (replication timing regulatory factor 1)
- RNF126 (ring finger protein 126)
- RUVBL1 (RuvB like AAA ATPase 1)
- RUVBL2 (RuvB like AAA ATPase 2)
- SENP3 (SUMO specific peptidase 3)
- SHLD1 (shieldin complex subunit 1)
- SKP2 (S-phase kinase associated protein 2)
- SMCHD1 (structural maintenance of chromosomes flexible hinge domain containing 1)
- TIMELESS (timeless circadian regulator)
- TP53BP1 (tumor protein p53 binding protein 1)
- TRIM72 (tripartite motif containing 72)
- UBQLN4 (ubiquilin 4)
- UCHL3 (ubiquitin C-terminal hydrolase L3)
- VPS72 (vacuolar protein sorting 72 homolog)
- WAS (WASP actin nucleation promoting factor)
- WDR48 (WD repeat domain 48)
- WRAP53 (WD repeat containing antisense to TP53)
- YEATS4 (YEATS domain containing 4)

GO term: regulation of double-strand break repair via homologous recombination
Any process that modulates the frequency, rate or extent of the error-free repair of a double-strand break in DNA in which the broken DNA molecule is repaired using homologous sequences.
Identifier: GO:0010569
Parent terms: is a regulation of DNA recombination; is a regulation of double-strand break repair
Regulates: regulates double-strand break repair via homologous recombination
Child terms with annotated genes: positive regulation of double-strand break repair via homologous recombination (41); negative regulation of double-strand break repair via homologous recombination (24)
